microRNA set: cell activation (GO:0001775)
Species: Rattus norvegicus
Database: miEAA, GO Annotations indirect mature

microRNAs (6):
rno-miR-1-3p, rno-miR-144-3p, rno-miR-206-3p, rno-miR-320-3p, rno-miR-344b-1-3p, rno-miR-542-3p
